Organism: Homo sapiens
Source: ChEA3 tissue library, retina
Content: genes co-expressed with the factor in samples of this tissue

Co-expressed genes (300):
POLRMT, PIGQ, TRAF7, MRPL28, MAP2K2, TIMM13, RFXANK, ABHD17A, RAB40C, JOSD2, FBXW5, SCYL1, RBM42, FDX2, SIRT6, TBL3, HGS, SNAPC2, CIAO3, TSR3, MPG, GPS1, RPUSD1, FBXL9P, ZNF524,
WDR24, WDR18, ZNF668, JMJD8, HSF1, SHARPIN, CORO1B, YIPF2, PRDX5, CSNK1G2, POLR2E, ADRM1, ELOB, PARD6A, KIAA2013, FAM174C, MRPL12, NUBP2, RNF40, TMUB1, EIF3G, UBXN6, LMAN2, GFER, MRPL38,
BCKDK, NME3, CLCN7, RPLP1, ARMC5, GALK1, COMT, MBD3, SLC25A39, ZNF282, KATNB1, BTBD2, HSPBP1, APRT, CPTP, FKBP8, ZNF579, RITA1, AXIN1, METTL26, RPL36, YIF1B, TP53I13, LYPLA2, TMEM121,
COPE, RNH1, AGPAT2, CTB-50L17.10, GIPC1, TMEM161A, UNC45A, VPS9D1, ICAM3, XYLT2, TMEM115, LMF2, RABL6, SLC39A13, BRMS1, NELFB, BORCS8-MEF2B, KEAP1, SDF4, MED16, BCAR1, R3HDM4, RPS28, THAP4, ASPSCR1,
PRKCSH, NDUFA11, TSSC4, AKT1, SPATA2L, CTDP1, MIEN1, TRMT2A, MCRIP2, NR1H2, SCRN2, ZGPAT, TEN1, EMD, MAP1S, SPHK2, DNAJB12, CD320, PSMB10, PTDSS2, TBC1D9B, HOMER3, TSEN34, SLC52A2, TUFM,
TM9SF1, NUDT22, TMEM187, MAP3K11, CTU2, PHPT1, CCDC61, ABCB8, TBC1D22A, TMED1, TADA3, GAMT, DDX49, GPX1, C19orf25, FBXW9, RAB1B, CCDC106, RPS2, BCAP31, GFUS, TMEM129, SLC25A6, PTPA, ZNF628,
SLC10A3, PNPLA6, PTGES2, FAAP100, RFX1, YIF1A, ECI1, FIBP, FARSA, ANAPC11, RFNG, MRPS12, PGLS, SLC35B2, ISOC2, ZFPM1, ZFPL1, B9D2, GPAA1, SMARCD2, PEMT, SLC66A2, AGAP3, COASY, ARHGEF18,
TRABD, BAD, MVB12A, NCLN, CENPB, TSPAN4, GET3, THAP7, SPPL2B, ZFTRAF1, ARFGAP1, SLC33A2, VAC14, NSMF, PPP1R16A, MPV17L2, FASTK, SF3A2, SELENOO, PSMB6, SCRIB, MRPS2, XAB2, PCYT2, NOSIP,
LAMTOR1, B3GAT3, SH3GL1, TMEM250, SCAND1, INTS1, AMDHD2, MRPL41, ROMO1, PGAP6, RPL18A, UNC93B1, TSPO, TPRA1, ARMC6, UROD, GTF2F1, RABEP2, NPRL3, MRPL4, HEXIM2, GALE, NTHL1, DDX54, ARF5,
B4GALT7, BCAT2, ZNF837, GNB2, FLYWCH1, MIF4GD, ZBTB45, TCF25, MEPCE, AURKAIP1, RALY, NMRAL1, DDOST, MIEF2, TSSK6, RIC8A, UBXN1, RAB11FIP3, CMC4, ATG2A, DDA1, AP2S1, BABAM1, AP5Z1, ARAP1,
TMEM259, NME4, CEP131, CUEDC2, TMEM219, CISD3, PHB1, SLC39A3, NUCB1, ENKD1, RHBDD3, IKBKG, MAF1, RPTOR, NADK, POLDIP2, PRR22, GEMIN7, SH2B1, RPL13, PLEKHJ1, NCKAP5L, AKT1S1, RPS6KA4, FZR1,
CCDC22, CASKIN2, EEF2, MLST8, COMMD5, PES1, PKN1, DGCR6L, ABHD16B, MIB2, TSPAN17, CDPF1, LENG1, MOGS, SART1, TRIP6, CCDC124, HAGHL, FLYWCH2, CAPN1, SLC38A10, SHISA4, MTX1, PPP6R1, PIGT

Transcription factor: ZNF205 (zinc finger protein 205)
